microRNA set: GO0008502 melatonin receptor activity
Species: Mus musculus
Database: miEAA, miRWalk GO mature

microRNAs (2):
mmu-miR-34b-5p, mmu-miR-181a-5p
